# NONMMUG026373

Organism: Mus musculus
Source: miEAA, NPInter mature

microRNAs (10):
mmu-miR-186-5p, mmu-miR-194-5p, mmu-miR-204-5p, mmu-miR-211-5p, mmu-miR-379-5p, mmu-miR-381-3p, mmu-miR-411-3p, mmu-miR-539-3p, mmu-miR-7061-3p, mmu-miR-7670-3p
